Gene set: transition metal ion transmembrane transporter activity (GO:0046915)
Species: Danio rerio
Database: FishEnrichr library GO Molecular Function 2018
Set type: genes annotated to a Gene Ontology molecular function

Genes (25):
slc11a2, slc25a28, slc25a37, slc30a1a, slc30a2, slc30a4, slc30a5, slc30a6, slc30a7, slc30a8, slc30a9, slc31a1, slc39a1, slc39a10, slc39a11, slc39a13, slc39a14, slc39a3, slc39a4, slc39a5, slc39a6, slc39a7, slc39a8, slc39a9, slc40a1
